guanidinoacetate methyltransferase deficiency pathway
Homo sapiens, Rat Genome Database Pathway Ontology annotations

An autosomal recessive condition resulting from alterations in creatine metabolism due to mutations in the GAMT gene.

Identifier: PW:0002215
Parent terms: is a movement disorder pathway
Evidence codes: EXP inferred from experiment

Genes annotated directly: EXP from SMPDB (20):
ALDH4A1, ARG1, ASL, ASS1, CKB, CPS1, DAO, EPRS1, GAMT, GATM, GLUD1, GOT1, NOS1, OAT, OTC, P4HA3, PRODH, PYCR2, RARS2, SLC25A15
